Organism: Homo sapiens
Source: Gene Ontology annotations
Aspect: molecular function
Evidence codes: IBA biological aspect of ancestor; IDA direct assay; IEA electronic annotation; TAS traceable author statement

Genes annotated directly (1):
- GPLD1: enables, IDA (has input ALPP; has input CD55; has input CD59) PMID:15907827; IDA PMID:17720976; IDA PMID:19135435; IDA PMID:2760042; 3 more

GO term: GPI anchor phospholipase D activity
Catalysis of the reaction: glycoprotein phosphatidylinositol + H2O = phosphatidate + glycoprotein inositol, by cleavage of the second phosphodiester bond between the phosphate and phospholipid.
Identifier: GO:0004621
Synonyms: glycoprotein-phosphatidylinositol phosphatidohydrolase activity; glycosylphosphatidyl inositol-anchor protein phospholipase D activity; GPI-PLD activity
Parent terms: is a D-type glycerophospholipase activity
